Transcription factor: ZNF676 (zinc finger protein 676)
Species: Homo sapiens
Database: ChEA3 tissue library, cervix
Content: genes co-expressed with the factor in samples of this tissue

Co-expressed genes (300):
GRAMD4P8, ZBED1, CREB3L1, SPDEF, ECEL1P2, RAD51L3-RFFL, EEF1DP4, CHIA, RTN4RL1, PVRIG2P, ATOH1, MT-ND1, DNMT3L, RPSAP22, XXCOS-LUCA11.5, CACNB2, CH507-9B2.2, RP5-1061H20.3, AC006355.3, HMGN1P3, RPS2P35, RP11-119F19.4, GAPDHP16, NYX, SGCA,
PPP1R9B, RP4-612B18.3, PLIN4, CHIAP1, HPRT1P3, RP11-23B5.2, RP11-107G24.3, HRCT1, CBFA2T3, TUBA8, RP11-510M2.4, AC012078.2, RP11-351I24.3, ABCD1P2, RP11-114H7.1, TLX3, AP000351.13, SERPINH1, ALLC, KLHL38, RPL26P30, GAL3ST2, LMAN1L, TRIM6-TRIM34, CRYGC,
TEX14BP, ZNF296, PLK5, MTCO1P18, KRT18P58, AP000344.4, EIF3LP3, OR2A14, ZFP57, SLC12A5, CCL21, RP11-451J24.1, ARHGDIA, RTN4R, ISL2, ATP6V0C, RIPOR1, API5P1, RP11-7G12.2, DTX4, HEY2, C1QTNF1, RP11-80H5.5, FGF21, MMP15,
IRX3, RPRM, GDPD3, DGAT2L7P, DNAJB8, LRRC26, CXXC1, CPLX3, SNAPC5P1, CTD-2537I9.19, TESK1, CICP17, RPL32P9, AC003006.7, WNT6, RP11-77K12.7, RP11-655M14.14, RP11-47G4.1, ESPN, POLRMTP1, AC005336.5, NKX2-1, IRX1, GRAMD1A, BARX1,
PPP1R14A, GPR25, SNCG, LYPD3, KRT8P15, SHANK3, HOXB7, BCL7C, STUB1, ALKBH7, DEXI, PFN1P9, NRARP, SPANXB1, FAM8A6P, EFNA2, MTND1P15, MAPK4, CYB5R3, AL034550.1, BAG3, ADGRD1, SLC25A1P5, ASMTL, RTN4RL2,
HOXD3, DLG2, RP11-77K12.1, RP5-972B16.2, BTN1A1, AK1, FAM174C, SORCS2, LRFN1, OR5G4P, PRRX2, C19orf81, SLC25A6P4, ZNF710, MAFIP, FOXA1, ZNF593, RPL19P18, FOXL2, RAB3A, PRPF31, CSAG4, SERBP1P6, RPL18AP15, HPD,
FOXO6, RNF126, KRT8P47, PPP2R2B, ZNF205, GJD3, ACTG1P3, SIX5, DAGLA, DRD4, ENPP7P6, TFPT, NOL12, RP11-318C24.1, ASS1P12, AKAP8P1, CAPN9, CNFN, TMEM139, TEN1, NRGN, RP11-670E13.3, NICOL1, AC091180.1, ST13P5,
RPS15, RP11-1J11.1, SPEM2, BAHD1, OR8T1P, RP11-1H15.1, OAF, CTD-2576F9.1, EIF4BP6, OR56B4, RP11-342M3.2, BRI3P1, LIMS2, TRGV9, ESS2, CAMK2N2, RP11-571M6.15, RP11-566K11.2, RP11-425L10.1, DLX3, INPP5A, TMEM151B, THAP3, RAB1B, HSD11B2,
SYT7, AP1B1, RP11-152F13.10, ALDOAP2, FXYD1, RP11-511H9.3, RP1-169K13.3, CLTB, OR2B7P, ZNF316, ACTG1P4, GFER, CD79B, RP11-20D14.4, PRG2, ZNF777, ADAM21, RP1-179P9.3, NHLH1, RP11-274B21.3, U47924.6, AC012354.8, RP11-313M3.1, RP11-529A4.4, KCNG2,
HSPB7, CPLX1, SMCO4, PCDH8, CFAP20, OR2A12, DHRSX, ZNF219, ERG, ATP5F1D, RITA1, TMEM184B, SOX18, SPATC1L, SDF2L1, MMRN2, NPIPB1P, TINCR, ABCC11, MLF2, HMGN1P12, AC087499.5, AC098831.4, PYY2, SLC39A12,
KRT8P19, CH507-9B2.4, CBX4, JSRP1, NAA60, ASS1P4, PRR4, RAB5C, CFAP410, KRTAP5-1, RP11-187C18.4, SPNS1, TJP3, AC009299.5, AC073150.6, C1QTNF8, RP11-831H9.11, CITED4, TEKT4P2, SPDYE12, FAM171A2, GRINA, ALKBH6, TRAV19, KRT18P49,
ELOVL3, SLC6A19, KEAP1, RP1-228P16.7, REEP6, AC009517.2, TLE5, IGHVII-44-2, CTB-162E12.1, EIF3LP2, CBR3, CLPTM1, LRIT3, PAX9, TEKT4, CBX8, KRT8P33, RHOV, KCTD14, CCDC107, KCTD1, RBMXL2, RP11-889L3.4, ERF, AF186192.5
